Organism: Homo sapiens
Source: Enrichr library HuBMAP ASCT plus B augmented w RNAseq Coexpression
Set type: marker genes of a cell type
Resource: https://hubmapconsortium.github.io/ccf-asct-reporter/

Genes (99):
AJUBA, ALDH3A1, ANXA8, ARHGEF16, ARTN, ASS1, B3GNT3, BAIAP2L1, C19orf33, CARD10, CCNO, CDC20, CLDN4, DNAAF3, DSG2, DUSP9, EPHA2, ETV4, EVPL, FERMT1, FGFBP1, FOLR1, FOXC1, GALE, GATA6,
GJB3, GPR39, GPRC5A, GRB7, HNRNPA1P33, HOXB5, HOXB6, HOXB9, ID1, IQGAP3, ITGA3, ITGB4, KAZALD1, KLF5, KRT17, KRT18, KRT19, KRT7, KRT8, KRT80, KRT87P, LAMA3, LAMA5, LAMB3, LAMC2,
LRP5, LRRC8E, MAPK15, MCIDAS, MECOM, MELTF, MET, MISP, MSLN, MSLNL, MST1R, MUC1, NBEAP3, NHSL3, NKX3-2, NR2F2, PACSIN3, PADI1, PAX9, PITX1, PKP3, PLS1, PRAME, PROSER2, RHOV,
RHPN2, RIPK4, RUVBL2, S100A2, SACK1D, SEMA3F, SFN, SHB, SLC25A10, SLC4A11, SP6, TEAD3, TEAD4, TFAP2A, TM4SF1, TMEM139, TRIM29, TRIP13, TSPAN1, TUBA1C, USP43, WT1, WWC1, ZBTB45P2

Gene set: Mesothelial Cell (id:418)
